Organism: Homo sapiens
Source: miEAA, miRPathDB GO Biological process mature

microRNAs (18):
hsa-miR-138-5p hsa-miR-146a-5p hsa-miR-186-5p hsa-miR-199a-5p hsa-miR-203a-3p hsa-miR-21-5p hsa-miR-210-3p hsa-miR-212-3p hsa-miR-22-3p hsa-miR-221-3p hsa-miR-31-5p hsa-miR-3618 hsa-miR-422a hsa-miR-4700-5p hsa-miR-491-5p hsa-miR-6740-5p hsa-miR-6774-3p hsa-miR-744-5p

microRNA set: neural tube formation
